# Encopresis

Organism: Homo sapiens
Source: Rat Genome Database disease ontology annotations
Evidence codes: IAGP association of genotype and phenotype

Incontinence of feces not due to organic defect or illness.

Genes annotated directly (8):
- PHF8 (PHD finger protein 8): IAGP from ClinVar
- SLC20A2 (solute carrier family 20 member 2): IAGP from ClinVar PMID:25741868
- EP300 (EP300 lysine acetyltransferase): IAGP from ClinVar PMID:25741868
- AGO1 (argonaute RISC component 1): IAGP from ClinVar PMID:25741868
- KAT6B (lysine acetyltransferase 6B): IAGP from ClinVar PMID:22077973
- KMT2D (lysine methyltransferase 2D): IAGP from ClinVar PMID:22126750
- MAST3 (microtubule associated serine/threonine kinase 3): IAGP from ClinVar PMID:25741868
- TRIO (trio Rho guanine nucleotide exchange factor): IAGP from ClinVar

Identifier: DOID:9007845
Parent terms: is a Elimination Disorders; is a Digestive Signs and Symptoms
